# NSC 663284

Organism: Homo sapiens
Source: DSigDB
Evidence: PubChem bioassay activity

Targets (7):
- CYP3A4 (cytochrome P450 family 3 subfamily A member 4): Potency 2.5119 uM
- NSD2 (nuclear receptor binding SET domain protein 2)
- YES1 (YES proto-oncogene 1, Src family tyrosine kinase): Potency 6.8835 uM
- MAPT (microtubule associated protein tau): Potency 12.5893 uM
- BLM (BLM RecQ like helicase): Potency 3.5481 uM; Potency 5.0119 uM; Potency 5.7591 uM
- CASP1 (caspase 1): Potency 2.5119 uM; Potency 6.3096 uM
- TP53 (tumor protein p53): Potency 3.1623 uM; Potency 5.0119 uM
